Organism: Homo sapiens
Source: miEAA, GO Annotations mature

microRNAs (6):
hsa-miR-125b-5p, hsa-miR-130a-3p, hsa-miR-146a-5p, hsa-miR-27a-3p, hsa-miR-27b-3p, hsa-miR-329-3p

microRNA set: NIK/NF-kappaB signaling (GO:0038061)
